NHS
Homo sapiens, miEAA, NPInter mature

microRNAs (10):
hsa-miR-570-3p, hsa-miR-655-3p, hsa-miR-7-2-3p, hsa-miR-32-3p, hsa-miR-381-3p, hsa-miR-300, hsa-miR-345-5p, hsa-miR-802, hsa-miR-7-1-3p, hsa-miR-660-5p
